GO term: cell chemotaxis
Species: Mus musculus
Database: Gene Ontology annotations
Description: The directed movement of a motile cell guided by a specific chemical concentration gradient. Movement may be towards a higher concentration (positive chemotaxis) or towards a lower concentration (negative chemotaxis).
Identifier: GO:0060326
Parent terms: is a chemotaxis; is a cell migration; part of cellular response to chemical stimulus
Child terms with annotated genes: leukocyte chemotaxis (143); cell chemotaxis to fibroblast growth factor (1); endothelial cell chemotaxis (11); smooth muscle cell chemotaxis (2)
Aspect: biological process
Evidence codes: IBA biological aspect of ancestor; IDA direct assay; IEA electronic annotation; IGI genetic interaction; IMP mutant phenotype; ISO sequence orthology; ISS sequence or structural similarity

Genes annotated directly (22):
- Abcc1 (ATP-binding cassette, sub-family C member 1): involved in, ISO; IEA
- Agr2 (anterior gradient 2): acts upstream of or within, ISO (occurs in monocyte) PMID:31040128
- Bin2 (bridging integrator 2): involved in, ISS; ISO
- Ccl6 (C-C motif chemokine ligand 6): involved in, IBA; ISO
- Ccr3 (C-C motif chemokine receptor 3): involved in, IBA; IEA; ISO
- Clxn (calaxin): acts upstream of or within, ISO
- Crk (Crk proto-oncogene, adaptor protein): acts upstream of or within, IGI with Crkl PMID:25621495 | involved in, IEA
- Crkl (Crk like proto-oncogene, adaptor protein): acts upstream of or within, IGI with Crk PMID:25621495 | involved in, IEA
- Cx3cr1 (C-X3-C motif chemokine receptor 1): involved in, IBA; ISO
- Cxcl12 (C-X-C motif chemokine ligand 12): acts upstream of or within, ISO | involved in, IBA; ISO
- Cxcr4 (C-X-C motif chemokine receptor 4): involved in, IBA; ISO
- Defb14 (defensin beta 14): acts upstream of or within, IDA PMID:18167348 | involved in, IBA
- Dock4 (dedicator of cytokinesis 4): involved in, ISS; IBA; ISO
- Ephb1 (Eph receptor B1): involved in, IMP PMID:18057206; IEA; ISO
- Gpr183 (G protein-coupled receptor 183): involved in, IMP PMID:26438360
- Itga1 (integrin alpha 1): involved in, ISO; IEA
- Lox (lysyl oxidase): acts upstream of or within, IMP PMID:18586678; ISO PMID:18586678
- Pdgfb (platelet derived growth factor subunit B): involved in, ISS; ISO
- Pdgfra (platelet derived growth factor receptor, alpha polypeptide): involved in, IMP PMID:20110689
- Saa3 (serum amyloid A 3): acts upstream of or within, IDA PMID:18820689
- Sema5a (sema domain, seven thrombospondin repeats (type 1 and type 1-like), transmembrane domain (TM) and short cytoplasmic domain, (semaphorin) 5A): involved in, IDA PMID:15218527
- Tpbg (trophoblast glycoprotein): acts upstream of or within, IMP (occurs in fibroblast) PMID:20376365

Genes annotated directly: involved in, IBA (31):
- Cxcr6 (C-X-C motif chemokine receptor 6)
- Ccr2 (C-C motif chemokine receptor 2)
- Rac3 (Rac family small GTPase 3)
- Cxcr3 (C-X-C motif chemokine receptor 3)
- Rac1 (Rac family small GTPase 1)
- Ccr4 (C-C motif chemokine receptor 4)
- Xcr1 (chemokine (C motif) receptor 1)
- Defb8 (defensin beta 8)
- Ackr4 (atypical chemokine receptor 4)
- Ackr3 (atypical chemokine receptor 3)
- Defb7 (defensin beta 7)
- Ccl3 (C-C motif chemokine ligand 3)
- Ccr8 (C-C motif chemokine receptor 8)
- Ccr10 (C-C motif chemokine receptor 10)
- Defb33 (defensin beta 33)
- Ccr5 (C-C motif chemokine receptor 5)
- Ccr1 (C-C motif chemokine receptor 1)
- Elmo3 (engulfment and cell motility 3)
- Elmo1 (engulfment and cell motility 1)
- Ackr2 (atypical chemokine receptor 2)
- Defb4 (defensin beta 4)
- Cxcr5 (C-X-C motif chemokine receptor 5)
- Defb3 (defensin beta 3)
- Ccr9 (C-C motif chemokine receptor 9)
- Defb6 (defensin beta 6)
- Ccr7 (C-C motif chemokine receptor 7)
- Xcl1 (chemokine (C motif) ligand 1)
- Ccr1l1 (C-C motif chemokine receptor 1 like 1)
- Ccrl2 (C-C motif chemokine receptor-like 2)
- Ccl9 (C-C motif chemokine ligand 9)
- Defb5 (defensin beta 5)

Genes annotated directly: involved in, ISO (13):
Agtr1a, Agtr1b, Bcar1, Ccl21a, Ccl21b, Ccl25, Ccl26, Eng, Enpp2, Lef1, Nox1, Vcam1, Vegfa

Genes annotated directly: involved in, IEA (4):
Ppbp, Ccl17, Ccl11, Cxcl14

Genes annotated directly: involved in, IEA; ISO (12):
Arrb2, Ccl28, Cx3cl1, Gna14, Hbegf, Hgf, Hmgb2, Hoxb9, Lpar1, Plcb2, Prkcd, Prkcq

Genes annotated directly: involved in, ISS; IEA; ISO (7):
Arhgef16, Ccl20, Ccn3, Epha2, Kit, Pip5k1a, Plxnb3

Genes annotated directly: involved in, ISS; IBA; IEA; ISO (4):
Ccr6 Elmo2 Pdgfrb Rhog

Further genes annotated to more specific terms (128):
- Adam8 (a disintegrin and metallopeptidase domain 8)
- AI182371 (expressed sequence AI182371)
- Alox5 (arachidonate 5-lipoxygenase)
- Ano6 (anoctamin 6)
- Anxa1 (annexin A1)
- Arhgef5 (Rho guanine nucleotide exchange factor 5)
- Bsg (basigin)
- C3 (complement component 3)
- C5ar1 (complement component 5a receptor 1)
- Calca (calcitonin/calcitonin-related polypeptide, alpha)
- Ccl1 (C-C motif chemokine ligand 1)
- Ccl12 (C-C motif chemokine ligand 12)
- Ccl19 (C-C motif chemokine ligand 19)
- Ccl2 (C-C motif chemokine ligand 2)
- Ccl21c
- Ccl22 (C-C motif chemokine ligand 22)
- Ccl24 (C-C motif chemokine ligand 24)
- Ccl27a (C-C motif chemokine ligand 27A)
- Ccl4 (C-C motif chemokine ligand 4)
- Ccl5 (C-C motif chemokine ligand 5)
- Ccl7 (C-C motif chemokine ligand 7)
- Ccl8 (C-C motif chemokine ligand 8)
- Ch25h (cholesterol 25-hydroxylase)
- Chga (chromogranin A)
- Cklf (chemokine-like factor)
- Cnr2 (cannabinoid receptor 2)
- Coro1a (coronin, actin binding protein 1A)
- Coro1b (coronin, actin binding protein 1B)
- Coro1c (coronin, actin binding protein 1C)
- Csf3r (colony stimulating factor 3 receptor)
- Ctsg (cathepsin G)
- Cxadr (coxsackie virus and adenovirus receptor)
- Cxcl1 (C-X-C motif chemokine ligand 1)
- Cxcl10 (C-X-C motif chemokine ligand 10)
- Cxcl13 (C-X-C motif chemokine ligand 13)
- Cxcl15 (C-X-C motif chemokine ligand 15)
- Cxcl16 (C-X-C motif chemokine ligand 16)
- Cxcl17 (C-X-C motif chemokine ligand 17)
- Cxcl2 (C-X-C motif chemokine ligand 2)
- Cxcl3 (C-X-C motif chemokine ligand 3)
- Cxcl5 (C-X-C motif chemokine ligand 5)
- Cxcl9 (C-X-C motif chemokine ligand 9)
- Cxcr1 (C-X-C motif chemokine receptor 1)
- Cxcr2 (C-X-C motif chemokine receptor 2)
- Cyp7b1 (cytochrome P450, family 7, subfamily b, polypeptide 1)
- Dpep1 (dipeptidase 1)
- Edn2 (endothelin 2)
- Edn3 (endothelin 3)
- Ednrb (endothelin receptor type B)
- Egr3 (early growth response 3)
- Fcer1g (Fc receptor, IgE, high affinity I, gamma polypeptide)
- Fcgr3 (Fc receptor, IgG, low affinity III)
- Ffar2 (free fatty acid receptor 2)
- Flt1 (FMS-like tyrosine kinase 1)
- Gab1 (growth factor receptor bound protein 2-associated protein 1)
- Gas6 (growth arrest specific 6)
- Gbf1 (golgi-specific brefeldin A-resistance factor 1)
- Gm5849 (predicted gene 5849)
- Gpr15lg (G protein coupled receptor 15 ligand)
- Gpr25 (G protein-coupled receptor 25)
- Gpr35 (G protein-coupled receptor 35)
- Hc (hemolytic complement)
- Hmgb1 (high mobility group box 1)
- Hsd3b7 (hydroxy-delta-5-steroid dehydrogenase, 3 beta- and steroid delta-isomerase 7)
- Ifng (interferon gamma)
- Il16 (interleukin 16)
- Il17b (interleukin 17B)
- Il17ra (interleukin 17 receptor A)
- Il17rc (interleukin 17 receptor C)
- Il1b (interleukin 1 beta)
- Itga9 (integrin alpha 9)
- Itgam (integrin alpha M)
- Itgb2 (integrin beta 2)
- Itgb2l (integrin beta 2-like)
- Jaml (junction adhesion molecule like)
- Lbp (lipopolysaccharide binding protein)
- Lgals3 (lectin, galactose binding, soluble 3)
- Lyst (lysosomal trafficking regulator)
- Mdk (midkine)
- Mmp2 (matrix metallopeptidase 2)
- Mmp9 (matrix metallopeptidase 9)
- Msmp (microseminoprotein, prostate associated)
- Myo9b (myosin IXb)
- Ninj1 (ninjurin 1)
- Nr4a1 (nuclear receptor subfamily 4, group A, member 1)
- Nrp1 (neuropilin 1)
- Nup85 (nucleoporin 85)
- Parva (parvin, alpha)
- Pde4b (phosphodiesterase 4B, cAMP specific)
- Pde4d (phosphodiesterase 4D, cAMP specific)
- Pf4 (platelet factor 4)
- Pik3ca (phosphatidylinositol-4,5-bisphosphate 3-kinase catalytic subunit alpha)
- Pikfyve (phosphoinositide kinase, FYVE type zinc finger containing)
- Plec (plectin)
- Plekhg5 (pleckstrin homology and RhoGEF domain containing G5)
- Ppia (peptidylprolyl isomerase A)
- Ppib (peptidylprolyl isomerase B)
- Prex1 (phosphatidylinositol-3,4,5-trisphosphate-dependent Rac exchange factor 1)
- Prkca (protein kinase C, alpha)
- Ptafr (platelet-activating factor receptor)
- Ptn (pleiotrophin)
- Ptpro (protein tyrosine phosphatase receptor type O)
- Rab13 (RAB13, member RAS oncogene family)
- Retnlg (resistin like gamma)
- Rpl13a (ribosomal protein L13A)
- Rps19 (ribosomal protein S19)
- S100a8 (S100 calcium binding protein A8 (calgranulin A))
- S100a9 (S100 calcium binding protein A9 (calgranulin B))
- S1pr1 (sphingosine-1-phosphate receptor 1)
- Sbds (SBDS ribosome maturation factor)
- Scg2 (secretogranin II)
- Slamf1 (signaling lymphocytic activation molecule family member 1)
- Slamf8 (SLAM family member 8)
- Slamf9 (SLAM family member 9)
- Slc12a2 (solute carrier family 12, member 2)
- Slc37a4 (solute carrier family 37 (glucose-6-phosphate transporter), member 4)
- Spp1 (secreted phosphoprotein 1)
- Srp54a (signal recognition particle 54A)
- Syk (spleen tyrosine kinase)
- Tafa4 (TAFA chemokine like family member 4)
- Tgfb2 (transforming growth factor, beta 2)
- Tnfsf11 (tumor necrosis factor (ligand) superfamily, member 11)
- Trem1 (triggering receptor expressed on myeloid cells 1)
- Trem3 (triggering receptor expressed on myeloid cells 3)
- Trpm2 (transient receptor potential cation channel, subfamily M, member 2)
- Trpm4 (transient receptor potential cation channel, subfamily M, member 4)
- Vav1 (vav guanine nucleotide exchange factor 1)
- Vav3 (vav guanine nucleotide exchange factor 3)
